Organism: Gallus gallus
Source: Gene Ontology annotations
Aspect: molecular function
Evidence codes: IBA biological aspect of ancestor; IEA electronic annotation

Genes annotated directly (1):
- UPB1: enables, IEA; IBA

GO term: beta-ureidopropionase activity
Catalysis of the reaction: N-carbamoyl-beta-alanine + H2O = beta-alanine + CO2 + NH4+.
Identifier: GO:0003837
Parent terms: is a hydrolase activity, acting on carbon-nitrogen (but not peptide) bonds, in linear amides
